GO term: chromaffin granule
Species: Xenopus laevis
Database: Gene Ontology annotations
Description: Specialized secretory vesicle found in the cells of adrenal glands and various other organs, which is concerned with the synthesis, storage, metabolism, and secretion of epinephrine and norepinephrine.
Identifier: GO:0042583
Parent terms: is a secretory granule
Child terms with annotated genes: chromaffin granule lumen (1); chromaffin granule membrane (9)
Aspect: cellular component
Evidence codes: IEA electronic annotation

Genes annotated directly (2):
- dnm1.S (dynamin 1 S homeolog): located in, IEA
- clu.L (clusterin L homeolog): located in, IEA

Further genes annotated to more specific terms (9):
atp8a1.L, atp8a1.S, cyb561.L, dbh.S, dnajc5.S, slc17a9.L, slc17a9.S, syt1.S, syt5.L
